MP_DECREASED_CIRCULATING_TRANSFERRIN_LEVEL
Mus musculus, MSigDB 2026.2.Mm, Mammalian Phenotype Ontology

reduced concentration in the blood of a plasma protein that reversibly binds and transports iron and other metal ions through the blood to the liver, spleen and bone marrow

Exact source: MP:0011894

Members (12):
- Cckbr (cholecystokinin B receptor)
- Enam (enamelin)
- Ldlr (low density lipoprotein receptor)
- Lrp1b (low density lipoprotein-related protein 1B)
- Oplah (5-oxoprolinase (ATP-hydrolysing))
- Pkn2 (protein kinase N2)
- Ralgapa2 (Ral GTPase activating protein, alpha subunit 2 (catalytic))
- Slc38a4 (solute carrier family 38, member 4)
- Slc40a1 (solute carrier family 40 (iron-regulated transporter), member 1)
- Umod (uromodulin)
- Wars1 (tryptophanyl-tRNA synthetase1)
- Wdr45 (WD repeat domain 45)
